Organism: Homo sapiens
Source: ChEA3 tissue library, fibroblast
Content: genes co-expressed with the factor in samples of this tissue

Co-expressed genes (300):
SPIB, LAIR1, ZNF383, KIF6, MRPS17P1, SLC28A2, RPS6KA5, C5AR2, TSPAN10, ADGRD2, GTF2IRD2, CACNG8, TCF23, CATSPERG, IKZF3, RASGRP3, AC111200.2, SLC24A4, ZNF835, EFCAB12, NKAP, ANKRD30B, TSLIG3C, ZNF8, DNAL1,
ZNF674, TMEM266, NCKAP1L, MPV17L, RP11-307A17.2, HINFP, ZNF382, SLC11A1, PRRG4, TUBD1, ADGRF1, NPHP1, SYTL1, CA5A, PSPN, HAMP, NUGGC, ZNF500, FAM221A, PEX26, ATG16L2, RP11-570L14.1, SPN, IGSF6, TRIM73,
ZNF506, BORCS8, PCDHGB8P, C2orf81, CCDC24, DAND5, CHAF1B, ANKRD62, ZBTB25, FAM227A, FKRP, RP13-198D9.4, CNKSR3, ZNF793, ACOXL, FCAR, KLRD1, TMEM120B, KCNA7, E2F3P2, SULT1C2, ZNF713, NMNAT1, DDX25, TAF8,
LASP1NB, SLC35E3, AL354828.1, DRC8, DACT3, HEMK1, ASRGL1, ATP1A4, PCDHA4, CCL16, RP11-551L14.4, ZFR2, SLC1A6, ZNF665, CD84, SLC16A10, SLC15A1, ZNF3, DHODH, A1BG, PLA2G4D, ZNF587, ZNF844, KIR3DX1, SLFN12L,
C20orf144, SCAND2P, BCAS4, MYLK3, DDX19A, TLCD2, ODAD1, DNAAF1, GABPB2, LRRC57, CTD-2521M24.4, AP005901.1, NCMAP, NIBAN3, INPP5B, ACOT11, C4orf36, AC110926.4, ICA1L, ABHD1, ZSCAN5A, PLPP2, GSTO2, CCDC30, ORAI2,
ZNF169, TMEM192, C15orf40, C5AR1, RP11-566K19.12, NPFFR1, ELAPOR1, STMND1, ODAPH, OR7D2, MARCKSL1P2, GPR137C, RP11-586D19.1, SPIRE2, KCNB1, NOTCH4, MEFV, PLIN5, ZNF726, GMFG, ZNF891, CRX, BNIP3P28, ALDH8A1, CLEC7A,
SLC52A1, TNFRSF9, PKD1L2, PGM5P2, METTL2B, OR51E2, PTCHD1, RP11-270M14.1, RP11-229P13.2, SIAE, CTC-281F24.3, STAG3L5P, RDH13, EYS, RCSD1, ZBTB8A, MCF2L2, SACK1F, ZNF273, FGD2, H2BC15, AC098614.2, CFAP92, AGO3, SYAP1,
TTI2, PAAF1, DMAC2L, NOS1, CYP1A2, TNFSF14, MAP4K1, TMEM145, CEACAM22P, ZNF969P, SHF, CTD-2369P2.10, TXK, NOX5, NLRP12, SCIMP, GGT6, TERB1, LAT, KIN, ZNF781, NPAP1P3, CCDC200, REXO1L1P, RP1L1,
ZKSCAN3, RNF125, DBP, CIITA, CHST12, LY9, ZNF90P3, GPR4, CD6, H4C1, MDM4, SPATA6L, TLCD3B, CD300LG, ST8SIA1, SPACA6, SLC25A45, ZNF321P, CCL28, AC156455.2, XYLT2, ARGFXP1, ZC3H12D, SEC14L6, ZBTB8B,
PDE6A, PRR19, SH2D3A, GEMIN6, C3orf70, AMT, CA6, TVP23C, CYP4F3, ADGRE2, CFAP221, PLEKHD1, GYG2P1, GK5, MANSC1, INO80C, RP11-153M7.3, ACSF2, RP5-859M6.1, CCDC125, ZNF785, SCLY, PGPEP1, CCDC122, TMEM105,
YWHAQP5, PLEKHM1P1, CFAP97D1, VTI1A, MATCAP2, DCDC1, UNC13C, LGR6, CTCFL, RP11-515E23.1, FBXO48, SLC14A2, RP11-333E13.4, SLC29A4, OPRD1, WNT9B, AC016712.1, ATP6V0A2, H2BC3, LINC02210, SLC51A, HRG, USE1, LNX2, VENTX,
TRPM8, C17orf75, STAP2, ATP5PD, RP11-260N14.1, INMT, CCL22, INGX, HERC2P8, RP11-169L17.3, HELB, VAV1, H4C16, H4C9, MEIOC, MORN3, ZNF445, C4BPB, AQP6, IDO2, NWD1, FER1L5, RTCA, LRMDA, BCL2L15

Transcription factor: ZNF556 (zinc finger protein 556)
